Organism: Homo sapiens
Source: miEAA, GO Annotations indirect mature

microRNAs (43):
- hsa-miR-103a-3p
- hsa-miR-1200
- hsa-miR-1258
- hsa-miR-130a-3p
- hsa-miR-130b-3p
- hsa-miR-1468-3p
- hsa-miR-16-5p
- hsa-miR-192-5p
- hsa-miR-19a-3p
- hsa-miR-19b-3p
- hsa-miR-205-5p
- hsa-miR-215-5p
- hsa-miR-301a-3p
- hsa-miR-301b-3p
- hsa-miR-3074-5p
- hsa-miR-30a-5p
- hsa-miR-30b-5p
- hsa-miR-30c-5p
- hsa-miR-30d-5p
- hsa-miR-30e-5p
- hsa-miR-3124-3p
- hsa-miR-3616-5p
- hsa-miR-3666
- hsa-miR-378a-5p
- hsa-miR-4266
- hsa-miR-4295
- hsa-miR-4324
- hsa-miR-4517
- hsa-miR-454-3p
- hsa-miR-4795-5p
- hsa-miR-519a-3p
- hsa-miR-519b-3p
- hsa-miR-519c-3p
- hsa-miR-544b
- hsa-miR-548aj-5p
- hsa-miR-548aw
- hsa-miR-548f-5p
- hsa-miR-548g-5p
- hsa-miR-548x-5p
- hsa-miR-552-5p
- hsa-miR-573
- hsa-miR-6888-5p
- hsa-miR-7152-5p

microRNA set: purine ribonucleoside catabolic process (GO:0046130)
